# LINC02775

Organism: Homo sapiens
Source: Enrichr library lncHUB lncRNA Co-Expression
Set type: genes whose expression correlates most with the named gene across public RNA-seq samples
Resource: https://amp.pharm.mssm.edu/lnchub/

Genes (100):
ABCB4, ABCG8, ADH4, AGFG2, ALAD, ALAS1, ALB, ANG, AOX1, AP1G2, APOA5, APOC3, APOC4, AQP9, ART4, ASB4, ASGR2, ASPDH, C8A, CACNA2D2, CDO1, CELA1, CES5A, CGNL1, CIMIP2B,
CPB2, CPLX2, CPN2, CRIP3, CYP11A1, CYP11B1, CYP21A2, CYP2A13, CYP3A4, CYP3A43, CYP8B1, DAO, EBP, EPHX1, ERO1B, ETFDH, F10, F7, F9, FDX1, FDXR, FNDC5, GC, GPLD1, GRAMD4,
GUCA1C, HAAO, HAGH, HMGCS2, HORMAD2, HSD11B1, HSD17B13, HSD3B2, IL27, INHA, KCNH6, KCNH7, KCNK3, KLKB1, LINC02898, LPA, LRAT, LSS, MSMO1, MYMX, NDUFAF1, NR5A1, NUDT7, OAF, OR6C3,
PFKFB1, PLG, POPDC3, POR, PROX1, RBP4, RGN, RMDN2, RTP3, RUNDC3B, SCARB1, SERPINA10, SLC10A1, SLC13A2, SLC25A20, SLC26A9, SLC27A5, SLC2A2, SLC30A10, SLC4A3, STAR, STEAP3, SULT2A1, TF, UGT2B10
